MSL complex
Bos taurus, Gene Ontology annotations

A histone acetyltransferase complex that catalyzes the acetylation of a histone H4 lysine residue at position 16. In human, it contains the catalytic subunit MOF, and MSL1, MSL2 and MSL3.

Identifier: GO:0072487
Parent terms: is a H4 histone acetyltransferase complex
Aspect: cellular component
Evidence codes: IBA biological aspect of ancestor; IEA electronic annotation

Genes annotated directly (4):
- KAT8 (lysine acetyltransferase 8): part of, IBA; IEA
- MSL1 (MSL complex subunit 1): part of, IEA
- MSL2 (MSL complex subunit 2): part of, IEA; IBA
- MSL3 (MSL complex subunit 3): part of, IBA; IEA
